Gene list: CBX3
Species: Homo sapiens
Database: Harmonizome dataset Pathway Commons Protein-Protein Interactions
Description: chromobox homolog 3. At the nuclear envelope, the nuclear lamina and heterochromatin are adjacent to the inner nuclear membrane. The protein encoded by this gene binds DNA and is a component of heterochromatin. This protein also can bind lamin B receptor, an integral membrane protein found in the inner nuclear membrane. The dual binding functions of the encoded protein may explain the association of heterochromatin with the inner nuclear membrane. This protein binds histone H3 tails methylated at Lys-9 sites. This protein is also recruited to sites of ultraviolet-induced DNA damage and double-strand breaks. Two transcript variants encoding the same protein but differing in the 5' UTR, have been found for this gene.[provided by RefSeq, Mar 2011] (NCBI Entrez Gene Database, 11335)
Link: http://www.ncbi.nlm.nih.gov/gene/11335
Set type: interacting protein
Association: protein-protein associations from low-throughput or high-throughput protein-protein interaction data
Measurement: association by data aggregation

Genes (1068):
RPS16, PUF60, DNMT1, RUNX1T1, DCK, EIF5B, HSPD1, RPS9, PCNA, REST, KRT10, H2AJ, RPS20, FUBP3, RALY, AKR1C1, ZNF724, ANAPC7, KANK2, ITGA4, MCM6, TCF4, PDCD5, RCC2, LDHA,
SIRT7, SSBP1, SEC22B, ARHGEF1, COMT, SRSF1, ESD, STAT1, FOXK2, PRDX2, RANBP1, BAG2, SMARCAD1, FLOT1, TUBB3, NACA, FLNC, ACAT1, ERLIN2, DIAPH1, POLR2A, NARF, RPL10, PSMA1, MRPS23,
PAFAH1B2, RAB11B, APOBEC3C, DEFA3, ATE1, NAT10, RPL26, EEF2, ADAMTSL4, FLNB, KPNA3, AURKB, SEC23B, TFRC, SUZ12, PPID, PDCD6, BCL7A, LDHB, XPO1, DSN1, INCENP, ELANE, KARS1, CAPZB,
RUVBL1, ARPC4, PNP, ZNF518A, WIZ, LYZ, ENO1, NUP155, ZBED4, EPRS1, ZNF324B, VCAM1, ILF2, MDN1, TUBB, ALDH18A1, RCC1, TK1, ACOT13, LARS1, HSD17B10, SSRP1, ACTB, ZNF283, HSPB1,
HNRNPH3, LCP1, HBE1, NSD3, PML, BUB1, ACIN1, MBNL1, RAC2, PBRM1, PRPF4, IGF2BP3, EIF4A3, AP2S1, CACYBP, SP100, HMGA1, S100A2, HDGF, KMT5C, HNRNPA3, THOP1, PRPF8, ESYT1, SEPTIN9,
RBM4, EIF4A1, NAA15, SUMO2, RPL7A, ZNF45, NSL1, NUP62, PGK1, IPO8, PPIH, ZMYM3, CDC37, TYMS, CBFA2T2, ZNF585B, TCF12, GART, FUS, ZNF747, MIS12, SNRNP200, PSMD2, HNRNPA2B1, SF3B3,
UBE2O, FLNA, CCT3, ZW10, VAMP8, COASY, RPL14, CENPF, SMG6, PRTN3, SNRPB, H3C2, ARPC3, IGLC6, TIMM50, HDAC1, MAU2, RPL27A, VPS28, IST1, BYSL, VCL, AP2B1, RPS17, CUL1,
H2AC20, VASP, PPP1CA, DYNC1H1, BANF1, LYL1, SLC2A1, AIMP2, ZNF566, KRT6A, RAB35, LTF, USP15, EMD, RBM12, UPF1, SND1, H2AC12, PRDX3, FAU, RPLP1, CD2AP, VPS35, XRCC6, RBM14,
RSF1, LMNB1, PDAP1, MAD2L2, AP2M1, ANXA1, ZYX, ZNF670, EIF3I, IGKC, SEC24C, RTCB, RPL35, CCT8, NUP153, PSMC6, FBL, DAZAP1, NDUFA5, DFFA, RBMX, GCN1, FARSB, NUP50, G6PD,
ZNF496, DNM2, PSMD9, PICALM, PRDX1, NUP205, GAPDH, HIP1R, KRT16, MYL12B, RPN1, LRRK2, STMN1, ITGA5, PSMG2, ACSM3, MGA, CHAF1A, SSB, EIF3F, ZNF689, ARL2, CYCS, PSMD3, ACP1,
SRSF3, RPS6, PRRC2C, DHX16, HEATR1, SNAP23, RAB5C, H2BC9, MYL6, U2AF1, LRBA, PABPC1, LYPLA1, SMCHD1, SNRPF, VAPA, LSM12, PUM1, TOP2A, ZNF460, NSUN2, ZNF552, PIN1, TUBA8, RPL10A,
TUFM, NIPBL, MACF1, AGL, YWHAZ, DRG1, PELP1, NUMA1, DHX9, FASN, CHAF1B, LSM3, FUBP1, H3-3A, RAE1, AKR7A2, RACK1, PSMA6, CBX1, HBA2, NLN, SLC25A3, PFDN2, RPS24, IPO5,
TP53BP1, H2BC14, ANKHD1, TARDBP, DAB2, MYPN, SEPTIN7, ZNF280D, PSMA4, MYH9, MATR3, CIRBP, GTF2I, HK2, GAR1, SPTAN1, PDCD6IP, RAVER1, IPO4, SPTBN1, DEFA1, EIF3D, RAP1B, HSP90AB1, CCAR1,
FOXK1, YARS1, GSTK1, PDIA6, HNRNPU, SNRPD2, BLVRB, EEF1A1, SNRNP70, LGALS1, EED, HSPA1B, ZMYM4, NUP210, HBG2, PFKP, CLIC2, BAZ1B, EBNA1BP2, NCBP1, RIF1, RBBP6, LRIF1, H2BC7, KLF11,
RPL11, RANBP2, ZFP1, POTEE, LARP1, L3MBTL1, NOP58, CAP1, PRDX6, CLTA, BAZ2A, TPR, SAFB2, HSPA8, H2AC14, SUB1, NHP2, KRT2, UCK2, H2AC19, ATP5F1C, NDUFA2, NDUFV2, STX4, SUPT16H,
RAB10, SDHB, RNF2, TXN, FSCN1, MYL4, NTPCR, PIK3R2, SRI, STXBP3, SLC3A2, CLTC, C2orf69, POGZ, H2BC15, EIF4E, TUT4, SHLD1, ARF5, RPS4Y1, SRRM1, ACP2, MAP7D3, RPS4X, MYBBP1A,
BMP2K, ARCN1, ERLIN1, DDOST, SCAP, NDUFS3, LRRC59, RNH1, ACTC1, MRPL19, RYBP, ELAVL1, UBR4, H2BC13, H2AC25, SAFB, RSL1D1, RPS2, UBL5, ALDOA, IGF2R, PTPN11, SUPT5H, ALDH3A2, FN1,
CHMP4B, CCT2, CSE1L, RPL21, MAX, HSPA9, EPB41, STOM, HNRNPL, SHLD2, HNRNPF, OGT, ZFP82, H2BC5, TRIM29, RUNX1, MRPL13, IGLC2, CORO1C, MRPS34, EIF4G2, RPS10, PSMD11, S100A8, NUP214,
APRT, SMARCE1, UBC, ANXA2, HNRNPH1, TALDO1, HNRNPA0, RPL17, H2AB1, SYNCRIP, CAND1, ZNF585A, TTC9C, UBE2L3, ZNF764, FAT1, SEC61B, CNBP, NQO1, RPL31, MIF, CHCHD3, STAT5B, PRPF3, AHNAK,
DEFA4, EIF3A, GSTO1, NPM1, RPL19, RPL29, COPA, DDX3X, PFKL, BOLA2, SART3, CELF2, ATP5F1A, IDI1, H2BC12L, SNX3, YAF2, PA2G4, SCRIB, NAP1L4, TBC1D15, H2AC1, EPS15L1, PHF5A, HNRNPD,
SEC31A, PRKACA, ITGB1, HNF4A, TCERG1, YBX1, DIMT1, CENPA, ZNF462, DBN1, DDX47, STON2, TLN1, PPIL1, RARS1, CTSH, MRPL43, WBP4, CHD3, H2AC13, SKIL, TUBA1B, HCFC1, PSMA2, AHCYL2,
ASXL1, CBX5, DDX21, RPLP2, SEPTIN2, HECW2, XPO5, LBR, CLIC1, ACLY, PIP, SRM, PSMC5, STIP1, UBE2N, CHAMP1, H2BC12, H2AC6, ZNF16, CRKL, ZNF483, WDR36, AHDC1, CAPN1, LRPPRC,
PRMT5, APOE, ATP5ME, ST13, MFAP4, PSMA7, SNRPE, DTNA, PSMB1, CACNB4, RPL13, DNMT3B, SNRPD1, GLRX3, PPP2CB, ZNF829, PMF1, PCMT1, IQGAP1, SF1, RCN2, RPS21, PPP2R5E, HNRNPK, MACROH2A1,
PIM1, PDHB, NDUFA9, TRAP1, H3-4, PSMA5, ZNF302, RPL24, MRPS6, MBD3, HNRNPM, GDI2, RPL23A, SMARCA4, ECPAS, SF3B1, KPNB1, TUBB2A, TRIM33, GOLGA7, RPS28, TOP1, H2BC18, TKT, NOP56,
OFD1, CHD4, RAB7A, EIF3L, NONO, ACTR2, SRSF6, TAF4, SMAD2, PTPN23, RPS5, ATP5F1B, TFDP1, NUCLEOLIN, RELB, VPS26A, EDC4, SARS1, SPG7, PMVK, HNRNPC, STAT2, UBE2NL, FERMT3, S100A7,
KPNA4, DDX42, YTHDF2, KRT8, PRKN, RPL6, ZNF274, SMARCA5, PHB1, DHX30, ZNF644, PSMD12, TUBA1A, WDR1, HBG1, ZNF324, RPL36, RPS18, HTR7, RLF, SPC24, HNRNPH2, HMGB2, BAP1, ANP32B,
KRT31, RPL18A, RAC1, HBZ, MKI67, RPL26L1, GNAI3, PHGDH, PCGF6, PFN1, KNL1, CPNE1, ATP6V1B2, ALDH1B1, LMNA, AURKA, LDB1, PRPS2, TAL1, ITSN2, L3MBTL2, GRB2, NUP188, NCOR1, SRP14,
PAICS, CALM1, SSBP2, EMG1, PDCD10, SGO1, HNRNPAB, SIPA1, TAGLN2, SET, INTS1, XRCC5, IGHG1, EIF2S1, RSU1, NDUFS1, IMPDH2, PRR14, YWHAE, PSMB2, ZWINT, SAP30, HADHA, ASXL2, CDCA8,
RPS23, CHD5, SNRPD3, TNKS, SAR1A, MAPRE1, PPP1CB, TIAL1, HIP1, BAHD1, PPT1, PDLIM5, PARP1, ZNF569, H1-4, RTRAF, MYH10, VIM, PPP2R1A, ZNF568, YWHAB, PDHA1, ACACA, PPP2CA, RBBP4,
CAD, RPL15, IDH1, EIF5, CHD1L, PPM1G, YES1, RPL4, IGHG2, TTLL12, ARF6, RFC4, PRKCB, RPL32, GLUD1, EEF1D, PKM, ITGAV, PCBP2, PHB2, RPS7, H2AZ2, KRT18, ZNF264, RPA2,
SMAP2, CCT4, CNN2, TUBB6, SDCBP, H2AC4, ATXN7L2, IMMT, PPP1CC, CSNK2A1, PCBP1, DDX6, AFDN, BUB1B, ILF3, RPS13, CORO1B, MECP2, SNRPA, SLC25A1, MCM3, MCM7, CALU, YEATS4, KPNA2,
KIF2C, TFAM, H4C6, PTGES3, DNAJC7, RUVBL2, DDX1, SSH1, DLD, SNU13, MACROD1, DNAJB1, YWHAH, DDX17, NUDC, RPL38, ATAD3A, MCM4, DMBT1, HNF1A, GTPBP4, EIF4G1, IGHA1, GTF2B, ZNF8,
ALYREF, SUMO1, NAPG, GSTP1, MTREX, CTSG, TUBA4A, CAPNS1, PABPC4, HNRNPA1, PRKDC, TDP1, CSNK1A1, CLTB, TUBB4B, SPC25, RPL22, NARS1, ADNP, CAPRIN1, MSN, VDAC2, ADSS2, FMN1, GALE,
EEF1B2, ZRANB2, ABCE1, RPA1, HDAC2, MRPS28, SRSF9, H1-10, MAPK1, AARS1, ACTR3, KRT9, RPS14, AK2, ZNF649, PAFAH1B3, CKB, PRPF19, EIF3C, KRT5, NINL, YWHAG, QKI, RPL5, TGM2,
RPL28, AKAP8L, G3BP1, CAPZA1, RPS15A, ZNF688, ACO2, IGF2BP2, ESYT2, IGF2BP1, DNAJA1, EFTUD2, RPS27, PTMS, ANKRD17, CLIC5, PES1, SLIRP, SSBP3, RPS3A, DARS1, NAPA, ZNF620, CNOT12, TUBB1,
NUDT21, OXCT1, PPP2R5A, ETF1, ZNF625, EIF4H, RAP2B, PPIA, GALK1, BZW2, BAG6, ACTL6A, PSMG1, HSP90AA1, QARS, EHMT1, CCN1, DDX39B, HMGB1, SMAD4, FKBP4, MTHFD1, RPS11, BUB3, POLR2C,
SFPQ, HNRNPDL, MPP1, CPSF7, MYO18A, MPO, CNOT1, HAT1, KHSRP, LONP1, ABCF1, VCP, H2BC3, KRT1, KRT19, CCT6A, DDX5, TRIM28, HSPA5, CCDC148, SCAI, BROX, DECR1, TOMM34, SMARCA2,
UTP18, RING1, RPSA, EHMT2, AP2A2, ZNF773, GANAB, CTSD, H2BC11, COPB1, GP1BB, PCM1, CSNK2B, CHMP2A, NECAP2, PSMD13, MEMO1, SUV39H1, C1QBP, E2F6, RPL3, IPO7, CBFA2T3, GNB1L, RPS25,
TRIM24, RCN1, RBM3, ADNP2, BARD1, VARS1, CFL1, AKAP8, H1-5, UBE2M, FLOT2, ZNF227, NAA38, NDC80, CDK1, RBBP7, HSPE1, VDAC1, DHX15, TMPO, MCM2, RPL30, UBAP2L, RPL23, PGAM5,
MRTO4, EPS15, PLEC, TUBA1C, MYH14, MDH2, PRMT1, CCT5, RPS26, MDM2, AP2A1, U2AF2, IARS1, ACTBL2, LASP1, DDX18, RPL18, KDM1B, ZNF10, YWHAQ, MARS1, TNPO1, RPL13A, COPE, OLA1,
PYCR1, HNRNPR, TRIM39, RPL12, FDFT1, SYK, CBX8, PTBP1, TARS1, PSME3, RPL7, CPSF6, FEN1, RAN, NUP93, RPLP0, PI4KA, HP1BP3, ACTN4, TPM3, CLNS1A, ZNF195, CKAP5, RB1, EIF3B,
H2AC7, RPS15, POLR1C, MCM5, SENP7, ILK, IGLC1, SLC25A5, PSMB3, SF3A3, CCT7, HSPG2, NUF2, EIF2S3, EIF3E, VHL, RPL8, KDM5C, SDHA, SUV39H2, PPA1, PSMB5, USP39, TCP1, MYLK2,
VTA1, SRP9, INPPL1, SSBP4, MDC1, SAR1B, MAP4, ATXN2L, EPN1, CBL, ARL5A, GMPS, RPS19, KIDINS220, HNRNPUL2, RPS3, LYPLA2, EIF3K
